Organism: Mus musculus
Source: miEAA, GO Annotations indirect mature

microRNAs (12):
- mmu-miR-712-5p
- mmu-miR-181a-5p
- mmu-miR-129-1-3p
- mmu-miR-129-2-3p
- mmu-miR-3064-5p
- mmu-miR-1896
- mmu-miR-3470b
- mmu-miR-3087-3p
- mmu-miR-3085-3p
- mmu-miR-124-3p
- mmu-let-7b-5p
- mmu-miR-7b-5p

microRNA set: outer dynein arm (GO:0036157)
